fibroblast growth factor binding (GO:0017134)
Mus musculus, miEAA, GO Annotations indirect mature

microRNAs (54):
mmu-miR-1907, mmu-miR-1906, mmu-miR-340-5p, mmu-miR-5119, mmu-miR-292a-5p, mmu-miR-1195, mmu-miR-495-3p, mmu-miR-152-3p, mmu-miR-195a-5p, mmu-miR-290a-5p, mmu-miR-3082-5p, mmu-miR-181a-5p, mmu-miR-690, mmu-miR-24-3p, mmu-miR-677-5p, mmu-let-7e-5p, mmu-miR-148a-3p, mmu-miR-21a-5p, mmu-miR-9-5p, mmu-miR-761, mmu-miR-1968-5p, mmu-miR-338-3p, mmu-miR-497a-5p, mmu-miR-214-3p, mmu-miR-15b-5p,
mmu-miR-16-5p, mmu-miR-1190, mmu-miR-1192, mmu-miR-322-5p, mmu-miR-1960, mmu-miR-706, mmu-miR-148b-3p, mmu-miR-1894-5p, mmu-miR-804, mmu-miR-758-3p, mmu-miR-329-3p, mmu-miR-324-3p, mmu-miR-362-3p, mmu-miR-122-5p, mmu-miR-30e-5p, mmu-miR-883a-5p, mmu-miR-3069-3p, mmu-miR-494-3p, mmu-miR-15a-5p, mmu-miR-7b-5p, mmu-let-7b-5p, mmu-miR-378a-3p, mmu-miR-3089-5p, mmu-miR-370-3p, mmu-miR-1199-5p,
mmu-miR-149-5p, mmu-miR-665-3p, mmu-miR-186-5p, mmu-miR-3095-3p
